Hox cluster III (M17.2)
Homo sapiens, Blood transcription modules (Li and others, 2014)

Genes (12):
HOXA10, HOXA11, HOXA4, HOXA5, HOXA7, HOXA9, HOXB3, HOXB4, HOXB6, HOXB7, MEIS1, MEIS2
